histone exchange (GO:0043486)
Caenorhabditis elegans, WormEnrichr library GO Biological Process AutoRIF

Set type: genes linked to the term through PubMed papers that mention both

Genes (16):
lab-1 sep-1 air-2 htz-1 sgo-1 mix-1 atz-1 mys-1 xnd-1 coh-3 rec-8 gsp-1 sos-1 htas-1 gsp-2 smc-4
